Strongylocentrotus purpuratus: curated Gene Ontology annotations
Source: UniProt-GOA
Evidence codes: EXP inferred from experiment; IC inferred by curator; IDA direct assay; IPI physical interaction; ISS sequence or structural similarity; TAS traceable author statement

actin cytoskeleton (cellular component, GO:0015629)
- Q05634 (Fascin): located in, ISS

anchoring junction (cellular component, GO:0070161)
- DSTYK (Dual serine/threonine and tyrosine protein kinase): located in, ISS

apical part of cell (cellular component, GO:0045177)
- SHR2 (Orphan steroid hormone receptor 2): located in, IDA PMID:9664037

apical plasma membrane (cellular component, GO:0016324)
- DSTYK: located in, ISS

basolateral plasma membrane (cellular component, GO:0016323)
- DSTYK: located in, ISS

cytoplasm (cellular component, GO:0005737)
- MVP (Major vault protein): located in, IDA PMID:15710043; located in, IDA PMID:9331335
- HDAC1 (Histone deacetylase 1): located in, TAS PMID:12711221
- SHR2: located in, IDA PMID:9664037; located in, IDA PMID:11553912
- KATNA1 (Katanin p60 ATPase-containing subunit A1): located in, ISS
- DSTYK: located in, ISS
- KATNB1 (Katanin p80 WD40 repeat-containing subunit B1): located in, ISS

extracellular region (cellular component, GO:0005576)
- WNT-1 (Protein Wnt-1): located in, ISS

histone deacetylase complex (cellular component, GO:0000118)
- HDAC1: part of, TAS PMID:12711221

kinesin II complex (cellular component, GO:0016939)
- KAP115 (Kinesin-associated protein 3): part of, IDA PMID:8636215

midbody (cellular component, GO:0030496)
- KATNA1: located in, ISS

mitochondrial inner membrane (cellular component, GO:0005743)
- COI (Cytochrome c oxidase subunit 1): located in, ISS
- COIII (Cytochrome c oxidase subunit 3): located in, ISS
- MT-CYB (Cytochrome b): located in, ISS
- COII (Cytochrome c oxidase subunit 2): located in, ISS

mitotic spindle pole (cellular component, GO:0097431)
- KATNA1: located in, ISS

nuclear lamina (cellular component, GO:0005652)
- SHR2: located in, IDA PMID:9664037

nucleus (cellular component, GO:0005634)
- MVP: located in, IDA PMID:15710043; located in, IDA PMID:9331335
- HDAC1: located in, TAS PMID:12711221
- SHR2: located in, IDA PMID:9664037; located in, IDA PMID:11553912

perinuclear region of cytoplasm (cellular component, GO:0048471)
- SHR2: located in, IDA PMID:9664037

plasma membrane (cellular component, GO:0005886)
- DSTYK: located in, ISS

radial spoke head (cellular component, GO:0001535)
- O46178 (Radial spokehead): part of, TAS PMID:11237735

sperm flagellum (cellular component, GO:0036126)
- SLC9C1 (Sperm-specific sodium:proton exchanger): located in, IDA PMID:30022052

sperm head (cellular component, GO:0061827)
- SLC9C1: located in, IDA PMID:30022052

spindle (cellular component, GO:0005819)
- KATNA1: located in, ISS
- KATNB1: located in, ISS

spindle pole (cellular component, GO:0000922)
- KIF15 (Kinesin-like protein KIF15): located in, ISS
- KATNA1: located in, ISS
- KATNB1: located in, ISS

actin cytoskeleton organization (biological process, GO:0030036)
- Q05634: involved in, ISS

centrosome separation (biological process, GO:0051299)
- KIF15: involved in, ISS

chromatin organization (biological process, GO:0006325)
- HDAC1: involved in, TAS PMID:12711221

embryonic organ development (biological process, GO:0048568)
- DSTYK: involved in, ISS

microtubule-based process (biological process, GO:0007017)
- KAP115: involved in, IC PMID:8636215

mitotic spindle assembly (biological process, GO:0090307)
- KIF15: involved in, ISS

ATP hydrolysis activity (molecular function, GO:0016887)
- P12431 (Actin, muscle): enables, ISS
- CYIIA (Actin, cytoskeletal 2A): enables, ISS
- CYIB (Actin, cytoskeletal 1B): enables, ISS
- CYIA (Actin, cytoskeletal 1A): enables, ISS
- CYIIIA (Actin, cytoskeletal 3A): enables, ISS
- CYIIIB (Actin, cytoskeletal 3B): enables, ISS
- CYIIB (Actin, cytoskeletal 2B): enables, ISS

DNA binding (molecular function, GO:0003677)
- SHR2: enables, IDA PMID:8806817; enables, IDA PMID:11553912

DNA-binding transcription factor binding (molecular function, GO:0140297)
- HDAC1: enables, TAS PMID:12711221

actin binding (molecular function, GO:0003779)
- Q05634: enables, ISS

actin filament binding (molecular function, GO:0051015)
- Q05634: enables, ISS

cAMP binding (molecular function, GO:0030552)
- SLC9C1: enables, IDA PMID:37880361

cGMP binding (molecular function, GO:0030553)
- SLC9C1: enables, IDA PMID:37880361

cytochrome-c oxidase activity (molecular function, GO:0004129)
- COI: enables, ISS
- COIII: enables, ISS
- COII: enables, ISS

histone deacetylase activity (molecular function, GO:0004407)
- HDAC1: enables, TAS PMID:12711221

lipid binding (molecular function, GO:0008289)
- Q3LS93 (Sp185/333): enables, EXP PMID:28553283

plus-end-directed microtubule motor activity (molecular function, GO:0008574)
- KIF15: enables, ISS

protein binding (molecular function, GO:0005515)
- KRP85 (Kinesin-II 85 kDa subunit): enables, IPI with UniProtKB:Q26626 PMID:8636215
- Rag2L (Zinc finger PHD-type domain-containing protein): enables, IPI with UniProtKB:Q45ZT6 PMID:16505374
- Rag1L (V(D)J recombination-activating protein 1): enables, IPI with UniProtKB:Q45ZT5 PMID:16505374
- KAP115: enables, IPI with UniProtKB:P46872 PMID:8636215; enables, IPI with UniProtKB:P46871 PMID:8636215
- KRP95 (Kinesin-II 95 kDa subunit): enables, IPI with UniProtKB:Q26626 PMID:8636215

protein homodimerization activity (molecular function, GO:0042803)
- SLC9C1: enables, IDA PMID:37880361

protein serine kinase activity (molecular function, GO:0106310)
- DSTYK: enables, ISS

protein tyrosine kinase activity (molecular function, GO:0004713)
- DSTYK: enables, ISS

sodium:proton antiporter activity (molecular function, GO:0015385)
- SLC9C1: enables, IDA PMID:30022052
